De novo purine biosynthesis
Mus musculus, PANTHER Pathway, Enrichment Map gene sets

Identifier: P02738
Note: members projected from human orthologs

Genes (24):
- Adsl (adenylosuccinate lyase)
- Adss1 (adenylosuccinate synthase 1)
- Adss2 (adenylosuccinate synthase 2)
- Ak1 (adenylate kinase 1)
- Ak2 (adenylate kinase 2)
- Ak3 (adenylate kinase 3)
- Ak5 (adenylate kinase 5)
- Ak8 (adenylate kinase 8)
- Atic (5-aminoimidazole-4-carboxamide ribonucleotide formyltransferase/IMP cyclohydrolase)
- Dscaml1 (DS cell adhesion molecule like 1)
- Gart (phosphoribosylglycinamide formyltransferase)
- Gmps (guanine monophosphate synthetase)
- Guk1 (guanylate kinase 1)
- Nme1 (NME/NM23 nucleoside diphosphate kinase 1)
- Nme2 (NME/NM23 nucleoside diphosphate kinase 2)
- Nme3 (NME/NM23 nucleoside diphosphate kinase 3)
- Nme4 (NME/NM23 nucleoside diphosphate kinase 4)
- Nme5 (NME/NM23 family member 5)
- Nme6 (NME/NM23 nucleoside diphosphate kinase 6)
- Nme7 (NME/NM23 family member 7)
- Ppat (phosphoribosyl pyrophosphate amidotransferase)
- Rrm1 (ribonucleotide reductase M1)
- Rrm2 (ribonucleotide reductase M2)
- Rrm2b (ribonucleotide reductase M2 B (TP53 inducible))
